# TG(18:4(6Z,9Z,12Z,15Z)/14:0/20:4(8Z,11Z,14Z,17Z))

Organism: Homo sapiens
Source: Harmonizome dataset HMDB Metabolites of Enzymes
Set type: metabolite
Association: protein-metabolite associations by manual literature curation
Measurement: association by literature curation

Genes (34):
PNPLA3, LIPG, MGLL, DGAT1, LIPE, CD36, MOGAT1, CETP, CPT1A, MOGAT2, LIPA, CPT1B, APOC3, PNLIPRP1, MTTP, CEL, PLB1, APOA5, MOGAT3, SLC27A1, APOE, APOA4, CES1, CPT2, DGAT2,
APOA1, PNLIPRP2, PNLIP, APOB, LIPF, PNPLA4, LIPC, P4HB, LPL

Link: http://www.hmdb.ca/metabolites/HMDB55358
